bestrophinopathy
Rattus norvegicus, Rat Genome Database disease ontology annotations

A macular degeneration that is characterized by central vision loss, an absent electrooculogram light rise and a reduced electroretinogram, has material basis in autosomal recessive inheritance of homozygous or compound heterozygous mutation in the BEST1 gene on chromosome 11q12.

Identifier: DOID:0050662
Synonyms: ARB; autosomal recessive bestrophinopathy
Parent terms: is a macular degeneration; is a retinal disease; is a Hereditary Eye Diseases
Evidence codes: ISO sequence orthology; ISS sequence or structural similarity

Genes annotated directly (2):
- Best1 (bestrophin 1): ISO from OMIM; ISO from ClinVar PMID:10798642; ISS from MouseDO
- Prph2 (peripherin 2): ISO from ClinVar PMID:11139241
